Organism: Danio rerio
Source: Gene Ontology annotations
Aspect: biological process
Evidence codes: IBA biological aspect of ancestor

Genes annotated directly (2):
- prf1.5 (perforin 1.5): involved in, IBA
- prf1.7 (perforin 1.7): involved in, IBA

GO term: immunological synapse formation
The formation of an area of close contact between a lymphocyte (T-, B-, or natural killer cell) and a target cell through the clustering of particular signaling and adhesion molecules and their associated membrane rafts on both the lymphocyte and target cell, which facilitates activation of the lymphocyte, transfer of membrane from the target cell to the lymphocyte, and in some situations killing of the target cell through release of secretory granules and/or death-pathway ligand-receptor interaction.
Identifier: GO:0001771
Synonyms: formation of immunological synapse
Parent terms: is a cell-cell recognition; part of lymphocyte activation
